Organism: Homo sapiens
Source: Harmonizome dataset ENCODE Transcription Factor Binding Site Profiles
Set type: transcription factor binding site profile
Association: gene-transcription factor binding site profile associations by binding of transcription factor near transcription start site of gene in cell line
Measurement: transcription factor DNA-binding by ChIP-seq

Genes (2163):
CEACAM5, C1orf53, BZW2, ACTR3, BRCA1, C6orf62, BMPR1A, C4orf33, ASIC1, CBX5, CAMSAP2, BCHE, ADAM19, GON7, BTN2A1, DMAC2L, BRAP, C1orf35, CFAP57, BCRP2, BSX, CFAP58, B4GALT4, ARHGAP12, C16orf54,
CDV3, CEP152, LINC01621, C1orf50, CENPC, CEP350, ATP5MC1, BAG5, ALMS1, CCAR2, ABHD14B, APEX1, ATL1, CD96, ADAMTS2, CD300A, CD80, AK1, APCDD1, ARHGEF17, CDC16, BFAR, C11orf58, ARHGAP17, ATIC,
CARNMT1, C17orf67, BCAS2, RMP64, CDCA7, AGGF1, BATF2, CARD19, ATXN7L1, BRAT1, ATXN10, CARTPT, CAPN9, C1QBP, CASP9, ADAP2, ANKRD20A5P, CD63, ARMH4, CD52, CCT7, ANKFY1, AADAC, ARPC5, ATG7,
MACIR, CAPZA1, POPDC1-AS1, CCDC171, ACER2, BBS1, ZFTA, AASDHPPT, ANKRD9, CEP41, BANP, BTBD8, ATP6V1B2, ADAMTS7, TRAPPC14, B3GNT1, BTN2A3P, ATP5MC2, ANK2, ACP2, CEP83, ADM, AP3D1, ACSM1, CASC2,
DRC12, ABCD2, AMIGO2, ADI1, ARMH1, CDCA8, CCDC97, CD55, ATF4, ALG3, CAAP1, CCDC39, AFG3L1P, ATG10, ABCF3, ATF5, CCDC24, BIN3, BCAT2, CBX2, BET1L, BZW1, C11orf86, AOX1, CAPZA2,
AP1G1, APEX2, AJAP1, APMAP, SPMIP2, ALKBH8, C2orf15, PCOTH, CD164, CD244, C8orf76, AOC2, AVPR1A, ATP6V0E1, AMZ2, ADGRA3, CCDC83, MISO1, ARRB2, ASTL, CIMIP2C, CAPRIN2, ATP10D, ACSL4, ACADVL,
SLIRP-OT1, B3GAT3, CCKAR, BRSK2, CCDC81, CA6, CENPV, BCL2L11, CCDC142, BICDL3P, CCT8, AGO4, ARL6IP1, CEP126, C2orf76, ABLIM2, SELENOH, CFAP184, ARID2, CCDC159, AKAP8L, ATL2, BHLHE40, CASZ1, CH25H,
CCDC32, B4GALT3, ATP6V1C1, ATL3, NAXE, AGFG1, AFP, CDK2AP1, CAPSL, C3orf62, ATP5PO, CEP164, CHCT1, AGPAT1, ADAMTS9-AS2, ABCF2, ABAT, CD3E, BBC3, CEACAM16, CDCA4, ALPL, ANKRD16, BANK1, CAND2,
AGBL1, C2orf81, AIG1, ALKBH7, ARL1, ARPC4, BAZ1B, APOL5, CCNB1, ARHGEF37, ARF3, ASAH1, AHNAK, ADGRL1, ARMC7, BRPF1, AKT1, ATP8B5P, CALCOCO1, SPMIP4, BCL2L13, CALCOCO2, CC2D2B, ADGRA2, AUH,
AKR7A2P1, AGAP2, ADPRS, ANP32A, AZIN2, ALDH3A2, ACSF2, CFLAR-AS1, BTLA, CABP1, BLZF1, CCDC71L, CCZ1B, CCDC124, C1QC, ASH1L, ADCK2, BICDL2, ADARB1, ADRA1D, ASNSD1, SPINDOC, ABHD11, ARFRP1, AGER,
ASPHD2, ANKRD26, CAPZB, CD7, COQ8A, BEST4, C11orf42, C2orf66, ASF1B, ANKEF1, BPIFA4P, ARMC8, C1S, CENATAC, CCDC175, SLF1, CGB2, MOSMO, CASP6, ARFIP1, ASPG, CD14, CD2AP, PAXX, C19orf25,
BTN3A3, CEACAM3, ACIN1, CDH24, APEH, ASZ1, ARRB1, ACTL10, ARL6IP4, CA14, AP4B1, CDK5R1, B3GNT2, ASB10, ACHE, ARVCF, AKIP1, CENPH, BMP8A, AMDHD2, B4GALT5, A4GNT, CIMAP2, BEND5, ANG,
ASB14, ADARB2, POPDC1, C1orf56, YJU2, BSCL2, C4orf46, C1orf122, ARPC3, CCL1, CDK19, BDNF-AS, AUNIP, GOLM2, CAMK1G, C9orf85, BPNT1, ALK, ATP6V0C, CFAP299, AANAT, CD28, BCL7C, C1GALT1, AP5M1,
CCP110, ASB8, ACP3, AP1AR, B3GNT9, ARL5C, C16orf46, APOA5, CCDC107, ACVR2B, BBS5, APLP2, CARD6, ATPAF1, ANKRD31, CCR10, AGBL3, CD36, CARM1, ACE, ATP1A3, ANO6, ASPHD1, ARHGAP1, ABCB6,
YJU2B, CAMLG, CDK17, CASC15, C19orf73, AFMID, CGGBP1, BLK, ANXA4, ADGRG3, CDH15, CEP97, ARHGAP27, CCS, CASP8, CELF1, ANKMY1, CD84, ADCY4, CAPG, ASB16-AS1, ATRNL1, AFF3, AKIRIN1, ABI3,
ARID1A, C9orf163, CD1B, ALDH5A1, ATP5IF1, AZIN1, CASKIN1, APBB1, CABCOCO1, APPL1, ARL8B, ANKLE1, CDC123, BYSL, AAAS, AMIGO3, BAD, CEP89, BOD1L1, TEX56P, ARHGAP15, B4GALT1, ATE1, BACH1, ATP5F1E,
CATIP, FSAF1, ADIPOQ, HAPSTR1, AHCY, B4GALNT1, AMFR, DNAAF19, CAMTA1, BRCC3, ABCA6, DRC2, C1RL, CDKN2B, ARL4A, ALG5, ATP6V1G1, ADGRE2, C9orf78, TEX47, VPS50, ATXN1L, AKR1B1, CD79B, BTBD1,
AKR1A1, ABHD5, LINC02875, CDK16, ATF6, BPTF, CELP, ADAM17, ALS2CL, CBX4, CCDC86, AFF4, ATAD2B, ARHGEF12, CD48, SAMTOR, BEND6, BIRC2, CCDC61, ABCA9, CBX7, C6orf58, RTL10, C3orf18, ANKRD39,
CBX3P2, RIMOC1, BCLAF1, ARGLU1, CATSPERG, CDK5RAP2, C8orf58, ARHGEF39, CAMK1D, FIMP1, CBL, ADA, CDCA5, CCNDBP1, ADGRF4, APLP1, CBR1, C11orf71, CCDC73, CCDC144BP, CDAN1, AGPS, BICD2, ABHD1, CCDC90B,
SEPTIN4, WDCP, ATP5MF, ASCC2, ARID3C, ABHD17C, C20orf173, CCDC144A, CCNG1, CDC37, ARSG, ALG11, AMPD2, ATG16L2, CBARP, ABCB4, ABCA3, ANKHD1-EIF4EBP3, CCNE2, BTN3A1, BRMS1L, CDK13, ARL8A, APLF, CEND1,
CALCB, ARAP2, ANKRD36, AFF1, ALG2, CAMK2D, TEDC2, CCNYL1, VMA22, ARMCX1, CEP63, ADPRM, ARFGEF1, ATP5F1D, CCDC88C, KYAT1, AQR, ADAM10, CDKN3, C12orf57, ABHD17B, AP3M1, AMN1, CACNB3, LINC02860,
ABCA17P, CDC25A, GRK2, ASAP2, BEAN1, VSIR, BCKDHB, ANKRD17, ATP1A1-AS1, AKAIN1, BAGE3, ATP6V0B, BAG4, AP1S3, KYAT3, CACHD1, CCND3, BRF1, CAMKMT, CA5B, APOM, BRAF, ALKBH5, CASP3, ATP6V1D,
CAT, CPLANE1, ART4, CDH20, ODAD1, CENPI, CDK8, BEX5, ARMC9, CAMSAP1, ANLN, C1QTNF5, SPRING1, ADRB1, BSN-DT, BLOC1S1, ANKRD52, BCL11A, CAPN8, AOPEP, BIRC5, ADAR, BOD1L2, AKAP13, CCDC7,
CENPQ, HIKESHI, CACTIN, KICS2, ARHGAP39, CAB39L, CDC25B, ATP6V1H, ARHGAP18, LTAP1, CARS1, C2orf69, CEP120, BCL7A, BACC1, CA5BP1, BTG1, C8orf44-SGK3, AJM1, IFTAP, CEP85, ATP6V1C2, FYB2, AMOTL1, CHLSN,
ANKRD55, C22orf15, AIMP1, APOBEC3G, C21orf58, CDC42BPB, AVL9, ADAMTS4, MTNAP1, CACNB1, ALG6, CEP78, ASB6, CDC27, CCDC59, BAG3, NICOL1, AVEN, ACTR1B, ATAD3B, APH1B, ABCD3, ABHD6, ANXA13, ARHGAP26,
AP3S1, AP1B1P1, CCZ1, BCAP29, BAGE5, HOATZ, CAP1, ABHD12B, BRWD1, C18orf32, ARHGAP40, BNIP1, CFAP47, ATP13A2, BMERB1, CENPL, CACNA1E, CENPF, BAALC-AS2, ACTR3C, CHAF1A, CCDC88A, ATP5MC3, ARRDC1, BASP1,
ALDOA, CDKN2C, ADSS2, ANKRD20A4P, SHFL, HDIP1, ATP11A, CCDC88B, C2CD4B, AGPAT3, CDH22, ABHD4, ATXN7L2, ABHD2, AIFM1, APIP, AZGP1P1, CDKN2A-AS1, ANGPTL7, C8orf82, ADAMTS16, CHCHD3, CCDC22, AIPL1, ANKRD44,
TRMO, AAMP, CCDC116, CENPK, ALOX5AP, ATP2C2, AXIN2, ASPM, APOD, C3P1, CCL13, C2CD5, SNORC, CARHSP1, BTF3L4, BCS1L, CENPO, AAGAB, AHCYL2, ANKRD50, C1orf220, AP1S2, C1orf116, CDK2, BTG2,
ANKRD20A11P, CD19, CACNA1F, B9D2, SPOUT1, CD248, CACYBP, LINC03040, ASB13, MIR1915HG, CEBPB, ALPK1, CD8A, AKAP9, ANKRD53, BTF3, C6orf89, ACAT2, BMAL1, CCL20, C5AR1, ARSK, ANXA7, ARHGAP19-SLIT1, ADH1A,
ATF7, ACOX2, ATG2B, BTF3P11, ADD1, ASPA, CFAP95, CCL16, B4GALT7, ADH6, CDC26, CD209, C17orf58, CDKN2AIP, ALDH18A1, ASGR1, ADRA1A, CCNJ, ARFIP2, CD1D, BBLN, CACNA1S, ANKRD45, ABCA7, ACTL8,
ATG101, BCL10, CCDC77, AK7, CATSPER4, ADRM1, CFAP418, ATG4C, BLID, CERS2, ATXN3L, ARHGEF40, CCDC66, CARINH, APOE, CCDC87, C15orf40, ACOX3, C21orf91, ARMC10, AP1B1, ANKRD12, HPF1, AIP, BUD31,
BUB3, CES4A, BCDIN3D, TMEM121B, ARHGEF6, SPATA31H1, C18ORF21, ASH2L, ATP5MJ, PHAF1, CGNL1, CFL1, BARD1, AARS2, TERB2, ARHGEF16, MIR3667HG, ATM, ACLY, CCL24, CEP162, EMSY, C5orf58, ASB7, CFAP73,
BLOC1S2, BID, ATP6V1A, C14orf93, BANF1, BRF2, CABIN1, STMP1, C17orf75, ABCC5, ALDH6A1, APOB, AKAP10, ANAPC2, CALHM2, CCDC136, CCDC102A, ACOT2, BRD3, ACY3, ACBD7, AKTIP, ATP6V0D1, CD1A, CAMKK1,
CCNJL, ASXL2, CERS3, CD44, BUB1, CAPNS1, BIRC6, ARMCX2, C1orf216, ALDH7A1, CYREN, C6orf118, CD2BP2, ARF5, CASD1, ADAT2, MAIP1, CGN, ALG9, ABCC4, APAF1, CCDC28B, BNIP3L, ATRX, C11orf40,
ADAM20P1, CENPM, AK2, ABHD14A-ACY1, ATP6V1F, CDKN1B, ANKRD13A, ACAA2, ATG2A, ANKS3, BOLL, ACOX1, CERKL, AMZ2P1, CCDC25, CCNT1, ATMIN, PCARE, COXFA4L3, CFAP263, ARHGEF10, BTG3, KCNJ5-AS1, AP1S1, RBIS,
AHDC1, KNL1, AGTRAP, ACMSD, ALAS2, CLMB, ATP7B, AFF2, RRM2, ARL5B, ABO, ANKRD37, ARHGAP29, CD300LB, BROX, CCT6A3P, ANO9, CFAP210, CDKN2A, ASAP1-IT1, ARPC1A, BCOR, ADGRB2, ARHGAP5-AS1, APH1A,
C1D, ALKBH4, C1orf198, CDCA2, ANKRD34A, CCND2, SGF29, AGK, B9D1, CEP55, ABCE1, CFDP1, CA2, ACAD9, BKGD, ANGPTL3, ANAPC15, ASTE1, CASP8AP2, ACTN1, HDHD5, ATXN1, ADPRHL1, ARHGAP23, AMBN,
BORCS6, CES2, BPESC1, ACTB, FAM241B, AHCYL1, ADAMTS12, BSG, CENPW, ABI2, ACTMAP, CAPN15, ATF6B, ADORA1, RIOX1, ANAPC5, CDC20B, ARMC1, CEBPG, CCR5, CCDC127, CASR, CFAP410, C1GALT1C1, ALDH16A1,
C10orf95, ANAPC4, ABCC13, CD82, BCL6, CCNI2, APCDD1L, CFAP157, ATP8B3, ASL, ATF7IP, BIN1, NOPCHAP1, BRMS1, ADISSP, ALG10, ADCY3, BORCS7-ASMT, CCDC121, ALS2, C14orf119, METTL26, C6orf132, ACSL3, ATR,
ALG8, CAGE1, CCDC162P, C1QA, FAAP24, CD27, ACOT7, BASP1P1, ACSL5, BMPR2, ATP5F1C, CCDC74A, ACTG1, C3orf38, CCR1, CARD11, BORCS7, GATD3, CA1, CD320, CBY3, BIN2, ATP9B, ARPC4-TTLL3, ADAT1,
ALDOB, CACFD1, ANKLE2, CCDC14, ATP2B4, CFAP44, CFLAR, VPS35L, BOK-AS1, ARIH2, ATP13A1, CFAP69, C7orf57, SLC19A4P, CAPN11, C12orf75, AKR1D1, CALU, ACAA1, ASPRV1, BSPH1, CASP2, ANTXR2, BTBD7, NAXD,
CCSAP, CD247, ABCC8, BRWD1-AS1, APBB2, CDC42SE1, BCORP1, C1orf21, ABHD18, CCL8, ABI1, LINC02908, ARL4C, ARMCX5-GPRASP2, ARL4D, SOFU1, CETN3, BDH2, CD300LF, ODAD3, CAP2, ADTRP, ACAN, CCNL1, AQP11,
CASKIN2, ARID3A, ATP6V0E2, APP, BRCA2, BBS9, BNC2, BAZ2B, AMZ1, ATOH8, CDC25C, APOBEC1, CECR3, LINC02694, BNIP3, CFAP20, CDC42EP1, ARIH1, ARLN, CDK10, CCDC40, CDK11A, ABCB7, PIERCE1, LINC02909,
ATP1B1, CD72, BHMT, DMAC2, DNAI7, PGCKA1, CCDC181, BLOC1S5-TXNDC5, ACBD5, AKNAD1, ABHD12, AGAP3, CEP192, ATRN, ASAP1, ANKS1A, BOK, C1QL4, ARL3, CCNB2, LINC02870, ANO5, C12orf60, BAHD1, ANAPC11,
ANO8, BCAS3, SPMIP6, C20orf96, CD69, AFTPH, BAP1, ATXN7L3, BBS12, CDCA3, ODAD2, BCCIP, C8orf44, SNHG32, BMP4, CHAC2, CFAP77, CBLL1, GRK3, ATXN2L, CELF5, CDK4, CBX8, CD109, ASCC3,
AURKB, TEDC1, CCT6A, ADCY1, CFAP36, FIRRM, CCDC144CP, CEP85L, AP2B1, C11orf24, ARHGDIB, BET1, PLEKHG7, CDC40, CCDC163, ASGR2, AKAP7, BTBD10, BNIP2, CCM2, GPAT4, AHSA2P, CCDC51, CDK1, ARMCX3,
AMER2, BAIAP2L1, CCDC18, AJUBA, TMEM273, RMC1, ADAM6, C3orf49, MTRES1, C1orf159, CCDC177, ATP5PB, CCDC43, C1orf210, AKT1S1, CELF6, CCDC141, ASCL2, ATXN7L3B, ACVR2A, NKAPD1, ANGPTL5, ABCG1, CCDC82, CFTR,
CDC42EP4, ARRDC4, CDC23, ARL2-SNX15, ANTXR1, ADH4, B3GALNT2, ARF4, CCNT2, CCR2, AKR1C4, CCDC68, BPGM, AKIRIN2, C20orf141, AUTS2, BORA, APOO, AP1G2, CDC5L, CAPN10, CAND1, ANKRD46, BGN, C1orf174,
BRD1, AXIN1, ABCB9, CERS6, C19orf47, C20orf203, NDUFAF8, TSLIG2, ANGEL1, CENPS-CORT, CCL7, CFD, ALKBH6, CATSPER2P1, BICD1, AKAP11, ATP6V0CP3, CENPP, C1RL-AS1, CHAC1, CEACAM1, CDK14, CDR2, CBY1, ALKBH1,
ACBD6, CDK9, C11orf96, ASB9P1, AGFG2, CCDC117, AQP3, AGPAT5, ALOX12P2, CDK7, AXDND1, CEP68, CENPU, ARTN, C6orf120, CIMIP1, BRME1, ADAM22, AFAP1, AKAP5, CIMIP5, CABS1, ABCC1, ATP6V0A4, ACAD11,
AHCTF1, CD1E, ARMC2, FMC1, SPMIP7, CCDC28A, ACSS1, ACAT1, CCNH, CEACAM8, AHSG, CDC34, ACKR3, CELF3, ASPH, CCDC93, CEP135, ACTL7A, BAG1, ACSS2, ADRA2B, BCL2, CEP70, CEMP1, AAR2,
ANKRD2, CFAP298, CHCHD2, AKAP14, C3orf36, CCNI, CCDC17, MIX23, BRD7P3, ADORA2A, ABL1, CDK11B, C1R, AKR1B10, CD99L2, CERS1, AIDA, AMER1, CCDC85B, CAMTA2, CFH, PRMT2IP, ATP7A, DIPK2A, C3orf70,
ABCA2, BTBD16, CIMIP6, CAMK2B, YWHAH-AS1, CDNF, C16orf86, ATG4D, ADIPOR1, AQP7, AKR1E2, BLOC1S4, C9orf40, AQP6, BAGE2, AP5Z1, APOL4, C1QTNF1, ATP6V1E1, CFAP68, BARHL1, ATP5F1A, ARRDC3, CCDC138, B3GALNT1,
CBX6, CD70, CD163, ALDOC, AKR1C6P, ANKRD42, APBB1IP, BACE2, ASB3, ANKRD28, ASIC5, ANAPC16, AURKA, B3GNT5, TMEM266, ATOX1, AAK1, ATP11C, BTN3A2, AMACR, AAMDC, CEP95, BPHL, CFP, BUB1B,
ABHD13, ANKRD49, CCNF, BST1, C9orf50, C1orf52, APBB3, CEL, ATAD1, EPOP, CC2D2A, TRIR, MAPDA, ADARB2-AS1, ARL14EP, CCNK, ATP2B1, BTAF1, LIAT1, BHLHE23, CD160, BTBD6, ADIRF, ACSL1, ATXN3,
CENPN, LINC02903, CEP170, NOCT, ALG13, CES3, ART1, AAA1, ARHGAP11B, ADH7, CDX1, APOOL, BARHL2, ADAMTSL2, CCDC92, UQCC4, CCDC85C, CDC42SE2, ATG16L1, CD6, ASB1, C12orf71, CCR3, BBS7, CFAP206,
ARID5A, ACBD3, CC2D1A, C15orf62, AP3S2, BOLA3-DT, CCL5, CEP250, CD22, CCDC125, CA13, ADAMTS9, AGTPBP1, ALDH9A1, ATXN2, ALYREF, ANGPT2, ATP5MG, CEP19, AKAP17A, ARHGEF3, TEX55, BNIP5, XTBD1, CBLB,
BABAM1, BRPF3, BCAM, CCR7, CCSER2, APOBEC3C, BAIAP2, APOBEC3B, ADSS1, ABCD4, CDK3, BRI3, ARL5A, MIR646HG, ADAM30, BBOF1, ATN1, MRNIP, ARL15, INTS15, EPCIP-AS1, CENPE, CALB2, ANAPC13, ARF6,
CACNA2D4, CCKBR, SPATA31G1, CCER1, BABAM2, AGA, CDKN2B-AS1, CCDC150, B3GALT4, ATG14, CCDC198, AQP5, ARMC12, AMMECR1L, BCL9, ASB5, ZNF22-AS1, BTN2A2, BAZ1A, CD274, CFAP276, ANKRD54, CASP7, BMPR1B, MICOS13,
C5orf15, ADAMTS18, CCR6, B3GNT7, CADPS, ANKRD35, AKR1B15, CDC6, B3GALT6, CEBPZ, ATAD2, ALB, ARID3B, ASNS, CFL1P1, ARSA, ARAP1, CENPA, ACD, ANKRD40, C17orf100, AREL1, ATF2, ATP6AP2, CDH10,
AARS1, C12orf43, TLE5, BRIP1, ASPSCR1, CD300LG, BHLHE22, ARID4B, CDR2L, CCR9, ARL13A, ANTXRL, ACSBG1, CASP12, BCAP31, ARL2, ADCK1, ACTL9, CDKAL1, BECN1, APLN, ATP8B1, FAM241A, ACOT8, CCAR1,
APPBP2, CCR8, ATP5PF, C2CD2L, BMI1, ACTL6A, MTRFR, BTBD3, CD53, ANAPC10, FAAP100, ANXA3, APOC3, CCDC6, CDC42EP2, CCNL2, ATAD3C, CCDC148, AARSD1, APBA2, AGRN, BMAL2, PZP2P, ANKS6, ABCA12,
ADIPOR2, BPIFB1, AHSA1, C22orf46P, CABLES2, ATP2A2, CDC7, BRK1, ADAMDEC1, BAGE4, AP3M2, DGLUCY, CA11, CD47, ACAD8, C10orf67, BPI, CCDC71, WASHC3, ACY1, COQ8B, AZI2, RTRAF, CDC37L1, PALM2AKAP2,
C1orf74, CCDC174, CARNS1, AFAP1L1, ADAD2, C16orf78, ALDH3A1, C10orf88, BCL6B, BDP1, ARL13B, AK3, CDH23, BCAS4, BRD7, CASP4, C22orf39, BMP2K, CEPT1, AHI1, BMP1, AKR1C3, ACOXL, ALOXE3, BPIFA2,
BTBD19, ARL6IP5, C1orf141, C6orf52, BLOC1S1-RDH5, BTRC, CCT5, AIM2, AMOT, CSTPP1, BLM, CCDC126, C20orf144, HROB, CENPS, CENPBD1P, ABHD14A, LRTM3, ACKR2, ABTB2, CETN4P, AEBP1, ATP8A1, BOLA3, BTBD9,
BTD, ARL6, REX1BD, CCNG2, BMF, ATG12, AEN, ALG14, CATSPER1, C19orf81, CARS2, CAMK4, ADAM29, ACRV1, BST2, CD83, APRT, TEX44, ACACA, AVPI1, ANP32E, CC2D1B, ABCC10, ABHD3, ARFGAP3,
C1QB, RUSF1, BCAT1, ATF7IP2, FAM174C, ABCC2, CCT6B, ACER3, CDC42BPG, CACNA1C, RLIG1, ATRIP, CCDC134, CEACAM21, CALCR, ARHGAP4, ANKRA2, ADAM15, CAB39, ATG5, ALAD, CDHR1, ADGRG1, ABLIM3, ARHGAP33,
INTS13, BCL2L12, CFAP65, CCDC15, CAPN5, BAK1, ANO1, CDK2AP2, BLVRB, C5orf24, BCL11B, ALAS1, BMS1P4, ANXA6, CDKN2D, CALCRL, ANKMY2, ATP6V0A1, ANK3, ATCAY, CALM3, ABT1, AKAP1, CBFB, BRIX1,
MCUB, C19orf48P, CDKL3, C8orf33, C1orf162, ATP1A1, APOL6, BSN, ARHGAP19, C15orf61, CDK5RAP1, ANGPTL1, AKR7A3, CDC42, ATRAID, ARRDC1-AS1, CDC73, AATF, ANKRD13C, CCDC178, CD164L2, CDKL2, C6, ACYP2, CCDC137,
ARMH3, CCT3, ABCB10, B3GLCT, BRI3BP, AGTR1, CDH2, BTBD17, AMPH, LMTK1, CCIN, ARPC5L, ADGRG5, ITPRID1, BRD8, C5orf22, ANKRD6, DCPH1, CBR4, BFSP2, AUP1, CCRL2, QNG1, ALG1, BCL7B,
CEP76, ANKRD10, AGO2, CCDC186, ARHGEF2, API5, ANGPT1, ALG12, CERCAM, ABRACL, ABCB8, ADNP, C11orf16, ANKRD18DP, AGBL5, CEP44, AP5S1, CACNG7, C2CD3, ATP6AP1L, AKT2, ACAP1, CASP10, POLR1G, C22orf23,
C7orf25, CFAP52, ATP2C1, ATP8B2, CCDC184, ATP6V1G2, ARID1B, CEP112, ARID5B, ANKRD30BP2, ABCA11P, C5orf34, BIK, ASCC1, CASP5, ADO, STUM, ANKRD36B, ACYP1, TWNK, ADPGK, CDH17, ADRB3, NCBP3, CFAP53,
CDKL4, CCDC85A, ZNG1A, CFAP96, ADNP2, BAX, CCT4, AASDH, ABHD15, CDC20, CDT1, ARPP19, CD34, AGO1, BEX1, C12orf56, UQCC6, CADPS2, CFAP61, AMDHD1, ATP1A2, CBLN3, C9orf72, ADK, CDHR2,
ARHGAP42, ACP1, C1QL1, BTBD18, ARMCX5, AVPR2, CCDC34, APOF, ARPC2, ARNT, ACOT9, AIMP2, B4GALT6, ARF1, CEP295, BATF, ACTR2, BLOC1S3, ADSL, BLOC1S6, CEP57L1, ATP5ME, CCDC102B, C8G, ALG10B,
C4BPA, BIVM, SVBP, CDRT15P3, ALDH4A1, CALR, ATP5MF-PTCD1, AKT3, CD3G, C9orf43, ANP32B, ADGRL4, ANXA2R, CCDC42, ACSM3, B2M, TOP6BL, ACADS, CD46, ARFGEF2, CETP, ANKRD19P, BAZ2A, CCDC12, CFL2,
ALCAM, BCO2, DNAAF8, ARFGAP2, CENPB, CRYBG1, ARHGAP30, ADCK5, CGB1, LINC02913, BOD1, TMEM250, C11orf68, ANKIB1, SMIM29, ARMC6, CCNA2, CHCHD10, CCDC149, ARV1, ACTBL2, CCDC157, C6orf163, CAPN1, CDADC1,
CDC42BPA, CCDC47, C16orf95, ASXL1, BLOC1S5, CEP104, CEBPE, ADGRF3, SAXO5, CD40, CARF, AEBP2, ATXN7, CAMKV, AP2M1, ASTN2, ABCC9, CD151, AFG3L2, ARG2, ADAMTSL5, FERRY3, BOLA1, ANKHD1, CDC45,
ADAMTSL1, RAB5IF, ARIH2OS, CATSPERD, AK9, ALG1L1P, BEND3, CARD8, ASRGL1, CCL15, ACAP2, BAG2, CD1C, ATAD3A, ARX, ADH5, APC, BBS10, ACTA2, ACTC1, ATF3, C12orf42, CD3D, ANKH, ADGRG6,
AKAP8, BAGE, CPAP, ACO1, ADCY10, BMS1, CD81, CELSR2, C5orf47, CCDC38, ARL2BP, ATP1B3, ASB12, ANXA11, ANKRD11, ABR, ATG3, ATP2A1, C11ORF48, B3GAT2, AVIL, ARAF, RPP38-DT, BCL2L1, CHAMP1,
APBA3, BCR, ANXA2P2, BIRC7, AP3B1, ARHGEF18, CCBE1, C19orf12, ALDH1B1, ADAMTS1, ADAM9, EPCIP, ARHGEF1, TMEM267, ODR4, CDK5, APOL2, CERK, SPACDR, CCL19, ABCD1, ADAMTS8, ADAM3A, BCKDK, ANXA2,
CDON, CANX, ACVR1, CDPF1, IRX2-DT, CD79A, ATG9A, MYG1, BUD13, ADAMTS6, CCL18, A2ML1, BLNK, CALM1, ANP32D, AIFM3, BRD9, CCDC69, ARL6IP6, ARSB, AP4S1, CDS2, APOBR, ADORA2A-AS1, ANKRD29,
CDK12, CERS5, ARHGAP5, CDRT7, ATP2A3, AP4E1, ARHGDIA, CD58, CCDC80, ANKRD33B, APC2, ATF1, BBS4, ARK2N, AP4M1, CCL27, C6orf141, C18orf54, BATF3, C19orf44, ATP13A4, C2orf42, BIRC3, CCDC9B, BBIP1,
BIVM-ERCC5, ANKRD13D, CFAP119, C11orf65, DORIP1, CAPN7, CFAP97, AOAH, PEX39, CASK, AMD1, AGL, ACTR8, ABHD10, CCDC122, ATP5PD, APOLD1, ACTR1A, ANAPC1, DEPP1, ACVR1C, BBX, ARMCX6, CCT2, ASCL4,
BRWD3, CYBC1, C10orf105, CALR3, ARCN1, ANKRD13B, ACP6, APOBEC3F, ACAP3, CACUL1, ARHGAP21, FLACC1, ACAD10, BBS2, AURKAIP1, APPL2, ARFGAP1, APOL1, ATG13, JAML, C10orf90, CGRRF1, ATPAF2, CAD, BPIFB3,
C1orf146, ABTB1, ANXA1, ADRA2A, ALOX12B, ATP11B, CEP57, ARHGAP25, ACOT13, CCDC167, CDK5RAP3, ADAMTS17, ARID4A, ALKBH2, CATSPERB, AGRP, ARMC5, C22orf31, ACTR6, CDKL1, ACADM, TMEM268, ATP2B3, APOA1, CCPG1,
CADM2, CELF4, COA8, ATP5F1B, BICDL1, ATP10B, CCT6A2P, ANAPC7, ACTR10, CDK18, ATP6AP1, FAM194C, ASMT, CCNC, AP2A2, SNHG28, AIRIM, ACTN3, DOCK8-AS1, BAIAP3, AGO3, AGBL2, APOH, CDC14A, ANKZF1,
BSDC1, AACS, CHCHD1, BACH2, CAMKK2, ASAP3, ILRUN, CALM2, ADAM32, ATG4B, ALDH3B1, ACO2, CD99P1

Gene set: CTCF_T-cell acute lymphoblastic leukemia_hg19_1
